GO term: L-lysine import across plasma membrane
Species: Macaca mulatta
Database: Gene Ontology annotations
Description: The directed movement of L-lysine from outside of a cell, across the plasma membrane and into the cytosol.
Identifier: GO:0097639
Synonyms: L-lysine import into cell
Parent terms: is a amino acid import across plasma membrane; is a L-lysine transmembrane transport
Aspect: biological process
Evidence codes: IEA electronic annotation

Genes annotated directly (1):
- SLC7A3 (solute carrier family 7 member 3): involved in, IEA
